collapsed brain ventricles
Mus musculus, Mouse Genome Informatics, Mammalian Phenotype annotations of single-gene genotypes

the luminal space of one or more of the four communicating cavities within the brain that are continuous with the central canal of the spinal cord are severely reduced in volume or area, possibly due to reduced or absent cerebrospinal fluid production; collapsed ventricles can be a sign of increased intracranial pressure and accumulation of water in the brain parenchyma

Identifier: MP:0012681
Synonyms: collapsed cerebral ventricles
Parent terms: is a brain ventricle stenosis

Genes whose perturbation gives this phenotype (2):
- Hsf2 (heat shock factor 2): Hsf2<tm1Miv>/Hsf2<tm1Miv> PMID:12748967
- Sec23a (SEC23 homolog A, COPII coat complex component): Sec23a<Gt(RRE297)Byg>/Sec23a<Gt(RRE297)Byg> PMID:26494538
